Organism: Homo sapiens
Source: DSigDB
Evidence: PubChem bioassay activity

Targets (9):
- TDP1 (tyrosyl-DNA phosphodiesterase 1): Potency 20.5962 uM
- EHMT2 (euchromatic histone lysine methyltransferase 2): Potency 23.7781 uM
- HTR2C (5-hydroxytryptamine receptor 2C)
- HTR1B (5-hydroxytryptamine receptor 1B)
- HTR1D (5-hydroxytryptamine receptor 1D)
- CYP2C19 (cytochrome P450 family 2 subfamily C member 19): Potency 12.5893 uM
- CYP1A2 (cytochrome P450 family 1 subfamily A member 2)
- HTR2A (5-hydroxytryptamine receptor 2A)
- HTR2B (5-hydroxytryptamine receptor 2B)

Compound: CGS-12066B
